Organism: Danio rerio
Source: ZFIN single-gene phenotypes, by affected structure or process
Aspect: biological process

Genes whose perturbation gives this phenotype (7):
- scn1bb (sodium channel, voltage-gated, type I, beta b): (disrupted) WT + MO1-scn1bb ZDB-PUB-081121-25
- tmprss4a (transmembrane serine protease 4a): (disrupted) WT + MO1-tmprss4a ZDB-PUB-110613-35
- itga3b (integrin subunit alpha 3b): (process quality) itga3b<fr21/fr21> ZDB-PUB-130412-17
- ctnnd1 (catenin delta 1): (disrupted) WIK/AB + MO3-ctnnd1 ZDB-PUB-220824-30
- lama5 (laminin subunit alpha 5): (disrupted) lama5<m538/m538> (AB) ZDB-PUB-071009-13
- cdh2 (cadherin 2, type 1, N-cadherin (neuronal)): (disrupted) cdh2<tb8/tb8> ZDB-PUB-070912-10
- fermt1 (FERM domain containing kindlin 1): (process quality) fermt1<hu8654/hu8654> ZDB-PUB-130412-17

Further genes annotated to more specific terms (27):
- amotl1 (angiomotin like 1)
- arnt2 (aryl hydrocarbon receptor nuclear translocator 2)
- bambia (BMP and activin membrane bound inhibitor a)
- cacnb2a (calcium voltage-gated channel auxiliary subunit beta 2a)
- cdh1 (cadherin 1, type 1, E-cadherin (epithelial))
- cdh11 (cadherin 11, type 2, OB-cadherin (osteoblast))
- cemip2
- cfl1 (cofilin 1)
- cnpy1 (canopy FGF signaling regulator 1)
- dcbld2 (discoidin, CUB and LCCL domain containing 2)
- esama
- f8 (coagulation factor VIII, procoagulant component)
- hs2st1a (heparan sulfate 2-O-sulfotransferase 1a)
- igsf11 (immunoglobulin superfamily member 11)
- itga2b (integrin subunit alpha 2b)
- kank3 (KN motif and ankyrin repeat domains 3)
- lrrc32 (leucine rich repeat containing 32)
- meis2b (Meis homeobox 2b)
- pcdh18a (protocadherin 18a)
- pdgfra (platelet-derived growth factor receptor, alpha polypeptide)
- pou5f3 (POU domain, class 5, transcription factor 3)
- prickle1a (prickle homolog 1a)
- prnpb (prion protein b)
- rnu12 (RNA, U12 small nuclear)
- sbds (SBDS ribosome maturation factor)
- snai1b (snail family zinc finger 1b)
- tdgf1 (teratocarcinoma-derived growth factor 1)

Phenotype: cell adhesion
The attachment of a cell, either to another cell or to an underlying substrate such as the extracellular matrix, via cell adhesion molecules.
Identifier: GO:0007155
Parent terms: is a cellular process
Child terms with annotated genes: cell-substrate adhesion (1); cell adhesion involved in heart morphogenesis (5); cell-cell adhesion (27)
